ZNF613 (zinc finger protein 613)
Homo sapiens, ChEA3 tissue library, osteoblast

Content: genes co-expressed with the factor in samples of this tissue

Co-expressed genes (300):
ZNF322 ZNF112 TRIM13 ZNF81 TNKS2 MSANTD4 ZBTB11 PARG ZNF14 ZNF420 ITCH USP38 RNF180 FRS2 ZBTB33 ZNF510 MFAP3 ASB7 ZNF776 ZNF140 DNAJB14 CMTM6 PTAR1 RAB3GAP2 VPS50
ZBTB6 ZNF221 ZNF624 ZNF623 ZNF879 MIER3 ATF2 KLHL9 ZNF134 COP1 BBS12 NAA30 ARMC8 MED13 MICU3 ZNF570 ATAD2B SKIC3 ZNF260 MYNN RP11-113D6.10 CUL5 NUFIP2 TRAPPC8 FBXW11
ZMYM5 LINS1 ABHD17B NCKAP1 LNX2 COG3 ZNF614 ZNF615 FBXO38 ARMCX5 ZSCAN31 ZNF45 GNAQ EXOC8 DDI2 UBR2 KLHL28 WWP1 ZNF136 ZNF304 TRAPPC11 CMTR2 GPATCH2L CHD9 ATR
TMTC3 RP11-701H24.9 TM9SF2 ZBTB41 IDE SEC31A MAN1A2 ZNF24 PLEKHA8 EFR3A RBM45 WASHC4 ARFGEF2 SNX13 CMTM4 SMARCAD1 IARS1 MIB1 ZBTB10 ASTE1 RBM41 LEMD3 FAM185A DENND1B ZNF551
ZNF566 ZNF627 PIK3C2A DYM IFT70B SPAST DCUN1D4 SLC30A6 DNAJC3 RNF19A CAPN7 MTDH ZXDB ZNF836 DHX32 DOP1A ZNF417 ASB8 ZNF491 KDM5B DMXL1 SETX RPS6KC1 ZNF649 USP34
CCDC126 ZNF484 CLTC LMBR1 ATAD1 ZNF132 PHF20L1 ZZZ3 ZNF148 UBR1 CAND1 ZSCAN23 ZNF17 CHM OTULIN TRIM23 SNRK SLC39A9 ZNF287 GSK3B TBCEL LTN1 ZMYM2 SLC35A5 RANBP2
SPTLC1 ANKIB1 MORC3 AFF4 ZNF12 PIKFYVE PIK3CA HECTD2 ZNF354C ZNF227 ZNF616 ZBTB34 MIER1 SLC71A1 SLC30A7 SCYL2 USP45 KIDINS220 BACH1 CSPP1 HYCC2 DICER1 ZYG11B SNX14 ZNF181
STAM2 HECTD1 WDR47 ZNF845 POLK FBXO28 COG5 ZFP30 SLC26A2 SCAF11 ANKRD50 GNA13 HCFC2 ATF6 RALGAPA1 PIK3R4 ZFP37 ZFYVE16 TRAF6 FEM1B RELCH CCNT1 LCA5 BRWD1 DAAM1
UBE2W PLG HMBOX1 PDZD8 MED23 ZNF800 ZNF573 FBXO3 ZNF772 ARFIP1 FASTKD2 MARCKSL1P1 ZNF329 OSBPL8 LNPEP SHPRH RAB3GAP1 ACAP2 TMCC1 B3GALNT1 ZSCAN12 WDR7 UBR3 AP4E1 TRIP12
ZNF671 BTBD7 ARFGEF1 ANKRD13C ZNF780B TMEM117 AC092835.2 ZNF518A RBM12B ZNF816 FBXO30 TET2 TBC1D12 MID2 UBE3A USP9X EDIL3 SLC9A6 RNF217 RIMOC1 CCSER2 ZNF436 CLASP2 SEL1L CSNK1G3
PLEKHF2 TMEM181 GAPVD1 DCAF17 ZNF564 ZNF549 ATMIN COPB1 APPBP2 ATG2B THADA VIPAS39 ZNF569 ITSN2 TXNRD3 MAP2K4 MON2 ZKSCAN4 DCAF10 BRD10 AKAP10 GJA1 TOGARAM1 AKAP9 MAPK1
SIKE1 ZNF518B XPR1 PTPN4 BNIP2 TOPORS SPOPL TAOK1 EXD2 ZSCAN32 DNAJC13 ATP11B VCAN KIAA1586 ASCC3 MKLN1 KRABD2 AC013264.1 CDH11 ZNF597 TTC23 ZNF18 UBE4A FNDC3B PSEN1
